Relations of Homo sapiens PTPN4 in curated interaction databases, through Pathway Commons

PTPN4 interacts with ABL1 (IntAct) [PMID 17474147]; ADH5 (IntAct/BioGRID) [PMID 27880917]; ARK2N (BioGRID) [PMID 27432908]; ATF2 (BIND) [PMID 15546613]; ATRX (IntAct/BioGRID/HPRD) [PMID 16169070]; CADM1 (IntAct/BioGRID) [PMID 27880917, 28330616]; CAPRIN1 (IntAct/BioGRID) [PMID 28330616]; CASP6 (IntAct) [PMID 32814053]; CCK (IntAct) [PMID 32814053]; CRK (IntAct/BioGRID) [PMID 21988832, 23666597]; CRKL (BioGRID) [PMID 27432908, 28675297]; CSNK2A1 (BioGRID) [PMID 27432908]; CSNK2A2 (BioGRID) [PMID 27432908]; CTNNB1 (BIND) [PMID 15735679]; E2F1 (BIND) [PMID 11799067, 12629508, 15619620]; E2F3 (BIND) [PMID 11799067]; E2F4 (BIND) [PMID 11799067, 15525513, 15782160]; EEF1A1 (IntAct/BioGRID/HPRD) [PMID 16169070]; EEF1G (IntAct/BioGRID/HPRD) [PMID 16169070]; ESR1 (BIND) [PMID 15345050]; FAXC (BioGRID) [PMID 33961781]; FLI1 (BIND) [PMID 16007217]; FOXO3 (BIND) [PMID 15688014]; FYN (IntAct) [PMID 17474147]; GOLIM4 (IntAct/BioGRID) [PMID 27880917].
PTPN4 interacts with GRB2 (IntAct) [PMID 17474147]; GRID2 (BioGRID/HPRD) [PMID 10748123]; GRIN2A (BioGRID/HPRD) [PMID 10748123, 22000519]; HIF1A (BIND) [PMID 15780936]; HNF4A (BIND) [PMID 14988562]; HNRNPL (BioGRID) [PMID 28611215]; ICAM5 (IntAct/BioGRID) [PMID 28330616]; JUN (BIND) [PMID 15546613]; KAT5 (IntAct/BioGRID/HPRD) [PMID 16169070]; KCTD17 (IntAct/BioGRID) [PMID 26186194, 28514442, 33961781]; KIF14 (BioGRID) [PMID 31586073]; LAMP2 (IntAct) [PMID 32814053]; LPL (IntAct/BioGRID/HPRD) [PMID 16169070]; LTBP1 (IntAct/BioGRID) [PMID 27880917]; MAPK12 (IntAct/BioGRID) [PMID 25158884, 27246854]; MBD1 (BIND) [PMID 14633992]; MBD2 (BIND) [PMID 14633992]; MBD3 (BIND) [PMID 14633992]; MECP2 (BIND) [PMID 14633992]; MGMT (BioGRID) [PMID 16226712]; MPP7 (IntAct/BioGRID) [PMID 27880917, 28330616]; MYC (BIND) [PMID 15780936]; NAP1L4 (BioGRID) [PMID 28675297]; NCK1 (IntAct) [PMID 17474147]; NIP7 (IntAct/BioGRID) [PMID 30021884].
PTPN4 interacts with PAK4 (IntAct/BioGRID) [PMID 27880917]; PEX19 (IntAct/BioGRID) [PMID 27880917]; PIK3R1 (IntAct) [PMID 17474147]; POLR2A (BIND) [PMID 15899964]; PPM1G (BioGRID) [PMID 28675297]; PRPF40A (IntAct) [PMID 32814053]; PRSS1 (HPRD) [PMID 8910369]; RB1 (BIND) [PMID 12629508]; RBL2 (BIND) [PMID 15525513]; SCML1 (IntAct/BioGRID) [PMID 28330616]; SHKBP1 (IntAct/BioGRID) [PMID 27880917]; SIRT1 (BioGRID) [PMID 27432908]; SNRPD1 (IntAct/BioGRID) [PMID 27880917]; SP1 (BIND) [PMID 15780936]; SRRM2 (IntAct/BioGRID) [PMID 28330616]; TAF1 (BIND) [PMID 12808131, 15899964, 15988478]; TK1 (IntAct/BioGRID) [PMID 21900206]; TP53 (BIND) [PMID 15780936, 16009130]; TPR (IntAct/BioGRID) [PMID 28330616]; UBE2O (BioGRID) [PMID 28675297]; UNC13B (BioGRID) [PMID 27432908]; VCAM1 (BioGRID) [PMID 33961781]; YWHAB (IntAct/BioGRID) [PMID 27432908, 28330616, 28675297]; YWHAE (IntAct/BioGRID) [PMID 28330616, 28675297]; YWHAG (IntAct/BioGRID) [PMID 27432908, 27880917, 28330616, 28675297].
PTPN4 interacts with YWHAH (IntAct/BioGRID) [PMID 27432908, 27880917, 28330616, 28675297]; YWHAQ (IntAct/BioGRID) [PMID 27432908, 27880917, 28330616, 28675297]; YWHAZ (IntAct/BioGRID) [PMID 27432908, 27880917, 28330616, 28675297]; ZNF418 (BioGRID) [PMID 33961781]; ZZEF1 (IntAct/BioGRID/HPRD) [PMID 16169070].